Disease: Blastoma
Species: Homo sapiens
Database: DisGeNET, all sources
UMLS: C0936282
Class: Neoplastic Process

Score below 0.1, mostly text-mined (20):
CTNNB1, ADRA1A, ADRA2B, ARSA, ASCL1, BMI1, BRAF, BRS3, CD44, ATN1, EDNRA, GPR42, MPO, NCAM1, NOTCH1, SSTR4, TP53, LPAR2, CXCR6, ACKR3
